hsa-miR-4254
Homo sapiens, Harmonizome dataset TargetScan Predicted Nonconserved microRNA Targets

Link: http://www.targetscan.org/cgi-bin/targetscan/vert_70/targetscan.cgi?mirg=hsa-miR-4254
Set type: microRNA
Association: target gene-microRNA associations predicted using nonconserved miRNA seed sequences
Measurement: association by computational motif search

Genes (616):
DNER PRKCH NDNF RALGAPA2 GABARAPL2 BPI ORC6 DMKN RRP1B PER1 KRTAP5-8 LEP CUZD1 PKIA CSRP1 IGSF6 CD1D RNASEH2B CPAMD8 CASP7 RNF168 RAB40AL KIT FAM3A CRISPLD1
SPA17 ZNF470 DENR RHCG TCF21 KCTD6 SRPK2 RHAG GSTP1 UGT3A1 PARP1 ZNF365 FAM120C FXYD3 TCAIM SERPINB8 DISC1 SYT15 RAB40A FADD CD207 ANXA8L1 PUM1 OSBP2 RPIA
RAB40B UCP3 YEATS2 KRTAP5-3 ITIH4 ARHGAP25 ROGDI IER3IP1 LRRC46 ADORA1 ATF3 SYCE2 ANXA8 SLC34A2 SEPTIN6 FHOD3 CD44 CEACAM1 ZNF195 UNC119 SFT2D1 ZNF652 GOLGA7 STAU2 SLC25A39
CDH24 ADPGK LAMB3 FARS2 GPD1 SLC26A10P MOBP KDM6A COL18A1 DBX2 SHROOM3 MICU1 CD36 CTLA4 GPR84 PCDH11Y GAD1 PCDH11X SAMD11 SOWAHA CHD8 NUDT8 HHAT PPM1F LDLR
CSRNP2 MSN RASGRP4 B4GALT2 CELSR3 RELA SURF6 DNAH2 BTN3A1 IL1RAP SLC4A1 PLEK FAM153A FCAR CMTM5 ZDHHC11 HAPLN3 LYRM7 POT1 MRPS7 OPRD1 NOS3 TAP1 CSF1 TLCD2
ASH2L RNASE7 SLC38A10 ADGRB1 TCERG1L CYB5D1 IGF2BP1 NGB ADRA2C ABCD3 NOB1 G6PC3 GALNT15 STX18 FLT4 CCDC40 CCM2L USB1 UQCC1 SLC66A3 ALDH4A1 CSMD1 NHERF4 ZFP90 FAM153CP
HUWE1 PEF1 RPS19BP1 TRIM11 KDM3B HAVCR2 ERG28 CC2D2B HSPA13 RAC2 SPATA6L NKAPD1 H2BC21 CCDC33 KRTAP5-6 NECAP2 NAPEPLD TYK2 SUV39H1 ZNF74 CARNS1 SPON2 CABP4 ST6GALNAC2 EPHB3
HPS4 SLC30A8 CCDC97 ITGA4 LMCD1 SF3A1 TRIM40 RIOK3 HLA-DPB1 PPP1R12B BDKRB2 RIPOR3 NME6 CDC25B ZYX ZDHHC16 NOD2 RTL6 TBCEL GPATCH2L HSPB7 SORBS2 PRPF4 VRTN MXRA5
CSNK1G1 GPR62 TWF2 TAP2 GGA1 IP6K2 DHX8 PLAT HOMEZ CTDSP1 PKDCC SPRN GPS1 KLRF1 C1QTNF1 ZBTB47 PRR3 PLA2G4F FARP1 ZBTB2 LAPTM5 ARHGEF4 PPP2R5C RARRES2 WDR37
SLC25A12 NANOS2 MED24 ANGPTL2 RFTN1 TK1 BICDL1 TSPAN32 ARMH3 MID1 AMOTL1 CNTNAP4 SMPD4 ADAT2 NHLH1 MTHFSD PLPP2 PSCA JPT1 TRIM47 SLC25A34 MMD2 POLR1G PLD4 WDR13
PDE2A FIS1 CD86 VAMP2 CLEC16A CDH1 MICOS10-NBL1 P2RX4 CD63 ZNF37A FAM89B RBM24 SDR9C7 PRR23C RTN2 SPIRE2 CD300C RTEL1 EHD2 TSPYL5 SIPA1L3 CDK9 NBL1 THRB PLXND1
CHRM1 RAB36 GPSM1 EPN2 PHOX2A NUCB1 GOLGA7B VPS13C IL15RA CMTM4 HCN4 ZSWIM7 CADM3 BDH2 PAK4 NUBPL PIGK BPIFA2 TMEM134 IL1R1 LGMN NAGA TBKBP1 FAM151A PAEP
NOS1AP DELE1 PTGER2 KCNQ4 BATF3 ASB10 CT62 AKT3 KLC1 PDLIM3 WNT3A USP35 CBLN2 KIAA1671 ITGA10 SFRP4 PRR15 C19orf47 CD300A SEC14L1 TRPC5OS CAVIN1 PPP1R14C NME3 NUB1
PSME3 LHX5 AK2 DBNDD1 LOC253044 BCR PIK3R5 NUDT10 NCAPG2 VPS9D1 HGH1 H2BC18 DPPA4 FZD4 TMEM250 RXRB GATC FRMD6 ASCL4 TMEM147 SLC25A15 IRX6 RCSD1 KIAA1755 EPHB2
NR4A1 COPS7B FGL2 IGFBP5 TRAF2 CDH5 STAM RHOBTB3 WIPF1 ZBED3 SOAT1 ANHX CCND3 ADAM19 SEPHS1 DUSP5 PEA15 DGAT2 FAM186B THEM6 LSM5 CLPB SH3PXD2B UROC1 NT5C3B
LOC391003 LY6S-AS1 TLR6 SH3TC2 PTCH2 CYP1B1 ZNF780B LBP ZBTB8B SYNGR1 TREML4 PRAMEF19 SFMBT1 SEC13 CBX6 ICOSLG RRP7A DUT VPS39 BTN1A1 PNKD CPM SNRPB2 MTARC2 EN2
ERV3-1 PCF11 ZKSCAN5 LRRC4B ZNF551 UTP23 TRIM68 NDUFA7 IL5 LANCL2 EPM2AIP1 AZI2 SEMA3G HEBP1 EEIG1 MAVS RCOR2 CYP11B2 KHNYN TNIP1 ACSL1 SLC8B1 PDE4A BRME1 SLC16A2
TPST2 GFER ZNF529 ADGRG5 EPHX2 TCHP SLC1A5 CAB39L SON USP46 BNIP1 PDE7B ELMO2 PGLYRP4 PHKG2 KLHDC8A ZNF561-AS1 PRRC2B IFIT5 ZNF589 MSRB1 PAX8 BTN3A2 UBE2W RAB37
MTR BCL2L13 HTR1F ZSWIM4 UBL3 ZBTB38 CHRNB2 TMEM63C QSOX1 EFHD1 SLC16A10 SCAMP5 ARHGAP30 PTCHD4 TBC1D13 RPUSD1 COPE ACTN4 FADS2 TCF7 DUSP18 PRELID3B NR3C2 SCFD2 NSG2
SPOUT1 SLC35F1 SAE1 TNFSF8 NDUFAF4 RABEP1 ADCY10 BNIP5 ARFIP2 PRKD3 CACNA1S ARRB1 BRWD1 EDARADD AIRIM SLC8A1 MYCL FAM117A CCDC127 DRP2 ABCA13 DDTL GPAT4 ZNF217 STOM
PERP PDGFD CCDC149 DDX60L NT5E PPP2R5A NRSN2 VPS45 TMEM185A IL11 SLCO3A1 KALRN SAMD5 DPT GPR63 TSR1 BAIAP2L2 LMLN ULK1 ARHGAP24 VDAC1 RRP8 RNF128 DDX42 ANKS1B
MLXIP APH1B EFNA1 NALCN DAGLA SAMD9L CTTN IYD NCS1 ZNF670 KRT32 KCNQ2 CHRM5 PRR30 UBQLNL ZBTB44 KCNIP3 CA10 PRRX1 ECEL1 PCYOX1L PSMB2 ARIH2OS SLC1A1 TRIM25
ADAMTSL5 VAT1L CERS5 C1orf35 NEDD1 CHERP KIAA0586 HELZ2 E2F2 DCAF12L1 YWHAH-AS1 PHC1 BPTF KRT40 ERICH6B CYBB NPTXR DHRS9 RUSC1 RET ACSBG1 ST14 FAM217B XPO7 ZNF510
ZMYND11 CIITA SYNJ1 DZIP1L CASP6 SUOX INTS11 PPTC7 CLK3 RGS18 LYPD8 ARF1 SAPCD1 CLLU1 CHMP7 ZNF692 SV2B RNPEP SIRPG NT5C1B BTC ARHGEF37 PPM1A UGT2B15 MCM10
NETO1 IGSF3 DHRS12 NDRG4 CACNG2 C2orf68 RUNX2 JPH2 UBA6 PMFBP1 ZNF474 POMT2 PKNOX1 ZNF662 NTRK2 SLC5A9
